CTD Gene-Chemical Interactions
Organism: Homo sapiens
Source: Harmonizome
Chemical-gene interactions curated from literature

## N-(4-cyanophenyl)-2-(4-(2,3,6,7-tetrahydro-2,6-dioxo-1,3-dipropyl-1H-purin-8-yl)-phenoxy)acetamide
Genes: CXCL8

## phenylacetic acid
A monocarboxylic acid that is benzene substituted with a carboxymethyl functional group. (Chemical Entities of Biological Interest Ontology, CHEBI_30745)
Genes: PON1, PON2, PON3

## staphylococcal delta toxin
Genes: TLR2

## stannous chloride
Genes: BCL2, BCL2L1, ESR1, HMOX1

## 2'-(4-fluorophenyl)-21-fluoro-20-oxo-11beta,17alpha-dihydroxy-pregn-4-eno(3,2-c)pyrazole
Genes: NR3C1

## 9,11-linoleic acid
Genes: FOXO1, PPARA, PPARG, TP53

## endothelium-dependent hyperpolarization factor
Genes: NOS2

## 2-S-glutathionylcaffeic acid
Genes: GSTA2, GSTA3, GSTM1, GSTM2, GSTP1

## 2-methyl-5-(1-methylethenyl)cyclohexanol
Genes: RHOA, RHOB

## 2,5-dimethyl-1,4-benzoquinonediamine
Genes: GSTP1

## 1L-6-hydroxymethyl-chiro-inositol 2(R)-2-O-methyl-3-O-octadecylcarbonate
Genes: BAD, BIRC2, BIRC3, CFLAR, INS, STS

## 3,4,8-trimethylimidazo(4,5-f)quinoxalin-2-amine
Genes: BCL2, CDKN1A, EPS8L3, TP53, UGT1A

## acetoacetic acid
A 3-oxo monocarboxylic acid that is butyric acid bearing a 3-oxo substituent. (Chemical Entities of Biological Interest Ontology, CHEBI_15344)
Genes: CCL2, CXCL8, IL6

## 5-(alpha-methyl-4-bromobenzylamino)phosphonomethyl-1,4-dihydroquinoxaline-2,3-dione
Genes: GRIN2A

## N-acetyl-S-pentachloro-1,3-butadienylcysteine
Genes: CYP3A4, CYP3A5, GSR

## dihydrosphingosine 1-phosphate
Genes: PTGS2

## 10-formyltetrahydropteroylglutamic acid
Genes: ALDH1L2

## F-180 vasoconstrictor peptide
Genes: AVPR1A

## allopregnan-20 alpha-ol-3-one
A corticosteroid hormone that has formula C21H34O2. (Chemical Entities of Biological Interest Ontology, CHEBI_81469)
Genes: AKR1C3, SRD5A1

## ethoxyacetic acid
Genes: CRAT, LDHC

## Mycoplasma arthritidis mitogen
Genes: NOS2, PTGS2

## dehydroepiandrosterone-bovine serum albumin
Genes: BCL2, BCL2L1, SRC

## 4-amino-4'-hydroxylaminodiphenylsulfone
Genes: CAT

## bovine serum albumin-corticosterone conjugate
Genes: MAPK1, MAPK14, MAPK3, MAPK8

## (gamma-CyD)2 C60
Genes: CDKN1A

## 1-trichloromethyl-1,2,3,4-tetrahydro-beta-carboline
Genes: CASP3, CYCS

## methyl 2,5-dihydroxycinnamate
Genes: CSF2

## ((3Z)-N-(3-chlorophenyl)-3-((3,5-dimethyl-4-((4-methylpiperazin-1-yl)carbonyl)-1H-pyrrol-2-yl)methylene)-N-methyl-2-oxo-2,3-dihydro-1H-indole-5-sulfonamide)
Genes: HGF, MET

## 3-acetyl-7-(4-hydroxyphenyl)-2H-chromen-2-one
Genes: HSD17B1

## (dichloro)tetraammineruthenium(III)
Genes: CASP3

